positive regulation of G2/M transition of mitotic cell cycle
Homo sapiens, Gene Ontology annotations

Any signaling pathway that activates or increases the activity of a cell cycle cyclin-dependent protein kinase to modulate the switch from G2 phase to M phase of the mitotic cell cycle.

Identifier: GO:0010971
Synonyms: positive regulation of mitotic entry
Parent terms: is a regulation of G2/M transition of mitotic cell cycle; is a positive regulation of mitotic cell cycle phase transition; is a positive regulation of cell cycle G2/M phase transition
Regulates: positively regulates G2/M transition of mitotic cell cycle
Aspect: biological process
Evidence codes: IBA biological aspect of ancestor; IDA direct assay; IEA electronic annotation; IMP mutant phenotype; ISS sequence or structural similarity

Genes annotated directly (23):
- CCNB1 (cyclin B1): involved in, IDA PMID:24746669
- CDC25A (cell division cycle 25A): involved in, IDA PMID:20360007; IBA
- RRM1 (ribonucleotide reductase catalytic subunit M1): involved in, IDA PMID:10716435
- RAB11A (RAB11A, member RAS oncogene family): involved in, IMP PMID:24561039
- RAD51B (RAD51 paralog B): involved in, IMP PMID:23108668
- PIM1 (Pim-1 proto-oncogene, serine/threonine kinase): involved in, IDA PMID:18593906
- RRM2B (ribonucleotide reductase regulatory TP53 inducible subunit M2B): involved in, IDA PMID:10716435
- FBXO5 (F-box protein 5): involved in, IMP PMID:17485488; IBA
- CDC25B (cell division cycle 25B): involved in, IDA PMID:20360007; IBA
- RAD51C (RAD51 paralog C): involved in, IMP PMID:23108668
- CCND1 (cyclin D1): involved in, IDA PMID:19124461
- SMARCD3 (SWI/SNF related BAF chromatin remodeling complex subunit D3): involved in, IEA
- VPS4B (vacuolar protein sorting 4 homolog B): involved in, IMP PMID:20616062
- RCC2 (regulator of chromosome condensation 2): involved in, IMP PMID:12919680
- DTL (denticleless E3 ubiquitin protein ligase adapter): involved in, IMP PMID:16949367
- CDC25C (cell division cycle 25C): involved in, IBA
- CDK1 (cyclin dependent kinase 1): involved in, IMP PMID:24746669
- BRD4 (bromodomain containing 4): acts upstream of or within, IMP PMID:10938129
- DBF4B (DBF4B-CDC7 kinase regulatory subunit): involved in, IMP PMID:15668232
- STOX1 (storkhead box 1): involved in, IMP (has input CCNB1) PMID:22253775
- PHOX2B (paired like homeobox 2B): involved in, ISS
- CDK4 (cyclin dependent kinase 4): involved in, IDA PMID:19124461
- CDC7 (cell division cycle 7): involved in, IMP PMID:15668232

Complexes and other annotated entities (1):
- Ribonucleoside-diphosphate reductase RR1 complex, RRM2B variant: involved in, IDA PMID:10716435
